# rod photoreceptor phosphodiesterase 6 complex

Organism: Rattus norvegicus
Source: Gene Ontology annotations
Aspect: cellular component
Evidence codes: IEA electronic annotation; ISO sequence orthology

A heterotetrameric cGMP phosphodiesterase complex found in the disc membranes of rod photoreceptor outer segments. It consists of two catalytic subunits, PDE6A and PDE6B, and two inhibitory gamma-subunits, PDE6G. In response to activation by transducin, the complex hydrolyzes cyclic GMP, thereby mediating the light-induced closure of cGMP-gated ion channels during rod phototransduction.

Genes annotated directly (2):
- Pde6b (phosphodiesterase 6B): part of, IEA; ISO
- Pde6a (phosphodiesterase 6A): part of, IEA; ISO

Identifier: GO:7770030
Synonyms: rod PDE6 complex; rod photoreceptor PDE6 complex
Parent terms: is a membrane protein complex; part of rod photoreceptor disc membrane
